PPAT
Homo sapiens, miEAA, miRTarBase mature

microRNAs (6):
- hsa-miR-125b-5p
- hsa-miR-192-5p
- hsa-miR-215-5p
- hsa-miR-26b-5p
- hsa-miR-425-5p
- hsa-miR-98-5p
